regulation of DNA-templated transcription elongation
Caenorhabditis elegans, Gene Ontology annotations

Any process that modulates the frequency, rate or extent of transcription elongation, the extension of an RNA molecule after transcription initiation and promoter clearance by the addition of ribonucleotides catalyzed by a DNA-dependent RNA polymerase.

Identifier: GO:0032784
Synonyms: regulation of DNA-dependent transcription, elongation; regulation of DNA-templated transcription, elongation; regulation of transcription elongation, DNA-dependent
Parent terms: is a regulation of DNA-templated transcription
Regulates: regulates DNA-templated transcription elongation
Child terms with annotated genes: negative regulation of DNA-templated transcription, elongation (3); positive regulation of DNA-templated transcription, elongation (14); regulation of transcription elongation by RNA polymerase II (17)
Aspect: biological process
Evidence codes: IEA electronic annotation

Genes annotated directly (1):
- spt-5 (Transcription elongation factor SPT5): involved in, IEA

Further genes annotated to more specific terms (21):
bra-1, bra-2, ccf-1, ccnk-1, cdc-73, cdk-12, ceh-24, ceh-28, cit-1.1, cit-1.2, ell-1, gei-13, gtf-2F1, let-711, ntl-11, ntl-2.1, ntl-3, ntl-4, ntl-9, T26A8.4, zfp-3
